Ikzf3 (IKAROS family zinc finger 3)
Mus musculus, ChIP-Atlas target genes

Method: ChIP-seq peaks within 5 kb of the transcription start site, averaged over public experiments; at most 1,000 genes are listed

Genes ranked by mean peak score (1000):
Tcstv3, Cldn34d, Chmp5, Bag1, Zfp566, Zfp260, Ddx20, Rps19, Mcrs1, Trappc9, Brox, Aida, Emsy, Elp5, Ctdnep1, Ints9, Hmbox1, Ppp2r1a, Zfp64, Phf23, Gabarap, Dvl2, Nadk, Slx1b, Bola2,
Cdkn2a, Sirt4, Hjurp, A730008H23Rik, Vrk1, Matcap2, Nemp1, Sspn, Tbcel, Mib1, Brpf1, Mcoln3, Sfr1, Tmem125, Or5af2, Klhl20, Tff1, Asmt, Sap130, Cox14, Tbcb, Polr2i, Ovol3, Tial1, Bsg,
Il31ra, Ranbp3, Shprh, Slc27a1, Nxnl1, Efcab8, Or5af1, Hspa4, Zfp574, Grik5, Tcf19, Cchcr1, Slc6a6, Slc35g3, Polr2a, Orc4, Mbd5, Mfsd8, Mis18bp1, Kifc5b, Mknk2, Septin2, Hdlbp, Mterf1a, Spo11,
Ddx50, Slc35a5, Atg3, Mterf1b, Ahctf1, a, Ppp2ca, Mtrr, Fastkd3, Tcf25, Fbxo28, Slc36a1, Cimip2b, Coa4, Kansl1l, Thap7, Ttc9c, Hnrnpul2, Kifc1, Oasl1, Rer1, Morn1, Tmem107, Rdm1, Malt1,
Degs2, Abhd18, Sirt5, Ppp1r8, Tsga10, Rasa1, Map4k1, Eif3k, Tmx1, Cutc, Cox15, Spag7, Dnajb12, Polm, Vcl, Galnt6, Or9e1, Gm12258, Psma2, Mrpl32, Ost4, Cd4, Mzt2, Hsd11b1, Smim13,
Shoc2, Bbip1, Arln, Zfyve1, Zscan10, Zfp13, Arih2, Slc26a8, Mapk14, Upf1, Rnmt, Mims1, Zfp213, Prkag1, Spats1, Tsnax, Chd8, Zfp668, Zfp646, Oas3, Ppp1cb, Tedc1, Crip1, Fbxo8, Cep44,
Prkcb, Phkg2, Gstm1, F13a1, Sp1, Zfp597, Rsf1, Aamdc, Reps1, Ndfip2, Nhsl3, Fancc, Pcbp2, Dcaf1, Pop7, Med13, Ywhab, Skp2, Lmbrd2, Vstm5, Lyl1, Zfp408, Arhgap1, Ccnd3, Kifap3,
Kri1, Cdkn2d, Prr29, Arid4a, Aaas, G3bp1, Plaur, Zswim3, Lcorl, Acot8, Otud5, Zap70, Nr2c2, Hinfp, Zfp91, Lpxn, Fbxo11, Ubn2, Itgb1, Ccr7, Tmem229b, Clta, Lsg1, Fam227b, Dtwd1,
Septin9, Tnks, Tmem109, Tha1, Ncstn, Copa, Mrps33, Atp7a, Zfp97, Rgl1, Ncoa2, Gm38396, Wrnip1, Ankrd24, Dnajb1, Trmt11, Banp, Adam10, Cdiptos, Cdipt, Faap20, Fchsd2, Ncapg, Hnrnpf, Dop1b,
Oser1, Arf2, Amz2, Mapk7, Tmtc3, Cep290, Pkn3, Ccar1, Zcchc7, Tnp2, Socs1, Slc25a11, Rnf167, Nfkb2, Zzz3, Exoc5, Ap5m1, Chid1, Pik3r3, Dars2, Smim15, Myo18a, Lck, Ciao2b, Vmp1,
Ptrh2, Flt3l, Mphosph8, Ablim1, Polk, Cert1, Vcf1, Mtnap1, Sirt6, Sgta, Setd4, Cbr1, Ndufs8, Mre11a, Ankrd49, Hibadh, Wdr5b, Rps6ka5, Rps26, Rmdn1, Rab14, Cpne3, Lat, Kpna4, Ino80e,
Hirip3, Mad2l1, Ube2q2l, Mmut, Cenpq, Dctn4, Fhit, Selplg, Stk32c, Echdc3, Dynlt1b, Oas1c, Oas1b, Cdk19, Echdc1, Vps26c, Ap1ar, Sema3g, Tmem170b, Maz, Huwe1, Casp8ap2, Fbxo47, Tbc1d14, Zfp870,
Bmp2k, Mmgt1, Nudt15, Ddhd2, Pafah1b1, Apc, Cgref1, Abhd1, Vapa, Mrpl52, Mmp14, Dhx37, Pcna, Arpc5, Eefsec, Arrb2, Ubap1, Kdm3a, Capg, 2310057M21Rik, Tox4, Rab2b, Ccdc181, Trmt10a, Mttp,
Hk1, Arih1, Pgghg, Ptpn6, Grcc10, Tbxa2r, Kpna1, Znrf4, Tab1, Rbm45, Nde1, Marf1, Phax, Aldh7a1, Atp5mc2, Pef1, Wdr47, Dbi, 3110009E18Rik, Oga, Sla2, Slc39a11, Etf1, Taok2, Dars1,
Avpi1, Birc6, Wbp1l, Polr3b, Vmn1r1, Srsf5, Surf6, Pan2, B3gnt2, Zfp433, Gm32687, Runx3, Senp2, Fbxo5, Snd1, Lsm14b, Cd276, Gtf3c2, Ruvbl2, Gys1, Col16a1, Lsp1, Ctdsp2, Syk, Topors,
Tzmp1, Pik3r1, Rab11b, Appbp2, Ezh2, Eprs1, Fam3c, Sec22a, Ccdc107, Psd4, Foxb1, Fam76b, Cep57, Hexim2, Coa7, Rtca, Dbt, Psmd5, Cutal, Polg, Trip12, Fbxo36, Erbin, Tbc1d23, Camkv,
Smarce1, Smtn, H3f3b, Rac1, Hlcs, Ubxn2a, Armc5, Zfp696, Il12rb1, Lyrm2, Armc7, Snrnp48, Fem1c, Srp54c, Srp54b, Cltc, Hspa8, Fndc11, Fubp3, Mtrf1l, Rpa2, Prpf18, Prm3, Tmtc4, Rpgrip1l,
Fto, Picalm, Vps52, Rps18, B3galt4, Zfp143, Rfc3, Nfkbid, Hcst, Rsph3b, Cap1, Vps26a, Galk2, Mbd4, Ift122, Tfg, Rps19bp1, Srf, Mis12, Derl2, Vps35l, Rab6a, Rps29, Pdia4, Dhrs13,
Ubr7, Gon7, Gm20604, Acp2, Tle5, Nsun4, Tusc3, Rragd, Disp1, Zfp148, Fxr2, Cdh12, Wdr37, Hat1, Inhbe, Hexim1, Zswim7, Ttc19, Shroom4, Pdcd6, Myl12a, Malsu1, Il23a, Gimap6, Creb1,
Nf2, Tasor2, Ippk, Vps37b, Tbl3, Zfp959, Tgif2, Pla2g6, Kcnh8, Atf6, Larp4, Prkci, Dennd1c, Nbn, Ppp2r5d, Trip10, Gpr108, Rab5a, Iqgap2, A430005L14Rik, Ccdc166, Zfp955b, Zscan21, Dhx16, Gm13290,
Gm13289, Gm13285, Fbxl4, Cox18, Stx5a, Ddx59, Alkbh5, Tex54, Neil1, Ccl1, Stard3, Zcchc8, Plxnd1, Xpo5, Polh, Urb2, Taf5l, Zfp955a, Ing5, Dtymk, Tlnrd1, Mesd, Virma, Napg, Cops2,
Mageb3, Ctdspl2, Tmbim6, Nf1, Fbxl19, Sec24d, Zfyve26, Rad51b, Hes2, Espn, Abhd6, Rab10, Gpatch2l, Pigx, H2bc4, H2ac6, Cep19, Nsg2, Axin2, Nip7, Cog8, Fn3k, Ndel1, Bnip3l, Snap47,
Jmjd4, Ccm2, Ing3, Frmd4a, Asf1b, Zfp119a, Snrpd3, Gucd1, Mlf2, Prrg1, Zfp59, Mcm3, Exoc1, Pex11b, Supt4a, Nfat5, Lbhd1, Zfp623, Pgap2, Nup98, Rhot1, Arl6ip1, Nudt13, Ehd1, Tmem230,
Grpel1, Bglap2, Nvl, Npat, Atm, Lrig2, Sars2, Mrps12, Nop14, Grk4, Pde6d, Cops7b, Pip5k1c, Jazf1, Ctsd, Abr, Bglap, Ubash3b, Mrpl45, Tmem222, Dnajc1, Zfp142, Sypl1, Syne3, Bcs1l,
Ints5, 1810009A15Rik, Laptm4b, 6030468B19Rik, Sall2, Arf3, Rufy1, 9930012K11Rik, Ing1, Luc7l, Wnt10b, Timm13, Phykpl, Oard1, Nfya, Akap1, Anapc7, Cbl, Ppil3, Nif3l1, Txlng, Pigo, Abca3, Abca17, Smarcd2,
Cotl1, Slc1a4, Slc19a2, Ripk2, Wipf2, Rhbdd1, Tinf2, Cdk9, Spred1, Clcn4, Slc31a1, Fkbp15, Cdc42se2, Gm2237, Trim35, Usp44, Dcp1a, Taf1a, Zfp740, Csad, Atg16l1, Rsrc2, Kntc1, Ptpn4, Trp53bp2,
Relt, Rnf31, Psme2, Adgrg3, M6pr, Oasl2, Sf3b3, Exoc4, Cog4, Ralbp1, Fam76a, Cstf3, Gdpgp1, Cib1, Sh3gl1, Chaf1a, Mcm9, Crip2, Snai3, Smarca5, Nwd1, Actb, Cd5, Rbm28, Nudc,
Ddx52, Stambp, Nemf, Isca1, Zfp943, Zfp942, Lnpep, Nubp1, Rpn2, Mroh8, Cars2, Zfand2b, Sbk1, Mroh5, Trim34a, Ppp1r21, Zscan20, Opa3, Rnft1, Podnl1, Pgpep1l, Pa2g4, Lyrm1, Dcun1d3, P2ry12,
Timeless, Camsap2, Atp2a3, Atp6v0d1, Agrp, Mmp9, Sit1, Emp3, Odad1, Tox, Anapc11, Alyref, Ric8a, Bet1l, Rnaset2b, Upf2, Supv3l1, Traf7, Nek11, Aste1, 4833439L19Rik, Srp54a, Ube2s, Cd3e, Ptcd1,
Inka1, Cpsf4, Sod1, Tarbp2, Pten, Map3k12, Psmb3, Pcgf2, Pierce2, Ccpg1, Serhl, Gpr19, Spn, Tes, Fads6, Dync1li1, Ubox5, Fastkd5, Anp32b, Ago3, Wdr12, Carf, Tpgs2, AW554918, Wwox,
Pik3cd, Kmt2d, B4galnt1, Gtf2h4, Eif5, Arl15, Bcl10, Snw1, Dap3, Serp1, Eif2a, Acaa2, Tmem42, Cmtr2, Tm9sf4, Ripor1, Zbtb32, Kmt2b, Cuedc2, Setd5, Raly, Far1, Naa80, Hyal3, Hyal1,
Gtf2b, Cr1l, Tuba1b, Lrch4, Cmc1, Pglyrp2, Pdcl3, Kdm6b, Cyren, Mei4, Srpk1, Nceh1, Tecpr1, Pycard, Abtb1, Tmem250, Mrps23, Ccnjl, Dhodh, Tufm, Srd5a3, Fhip1b, Aplf, Cetn3, Pdrg1,
Lrrc57, Haus2, Lin52, Cnga4, Aldh6a1, Rnf7, Nlrp10, Eif3f, Inpp4a, Cntrl, Tmem50a, Rsrp1, Bmyc, Melk, Slco4a1, Gskip, Atg2b, Ints3, Dnajc13, Itgb6, Ogfod3, Naf1, Hexd, Ubl3, Kdm4d,
Cwc15, Khdc4, Fut8, Zfp687, Lbh, Bbs9, Gna13, Arap1, Ube3d, Tecpr2, Nmt2, Dop1a, Cinp, Polr1has, Polr1h, Sde2, Ap1s1, Cxcr4, Cstf2, Tmem87b, Pym1, Dgka, Rara, Slc25a30, Nlrc3,
Cdk5rap2, A930007A09Rik, C1qtnf1, Srek1, Cebpe, Ypel5, Itgb1bp1, Cpsf3, Cdk20, Itgal, Rpl15, Nkiras1, Fis1, Hapstr1, Zfp944, Zfp758, Cep295nl, Zfp407, Timm23, Parg, Senp8, Myo9a, Rnaset2a, Ppp1r15a, Plekha4,
Mpzl3, Ppox, Anapc1, Dennd1b, Adgre5, Pigg, Gabpb1, Snx33, Pwwp3a, Slc37a3, Thumpd2, Rsl1, Tnpo3, Snx17, Eif2b4, Zfp212, Nab1, Mettl9, Atp1b1, Tmem14c, Vamp4, Sfxn3, Pdzd7, Hgs, Arl16,
Nckap5l, Smyd3, Mrpl21, Ighmbp2, Dynlt2a2, Dynlt2a3, Wdr77, Atp5pb, Prmt5, Nfyb, Gadd45b, Rassf5, Endou, Serpinb9, Ift38, 1700037C18Rik, Ripor2, Bod1l, Pcyt1a, Zcwpw1, Tmem101, Mepce, Slc33a1, Zfp119b, Eif2s1,
Cep85, Atp6v1d, Syne1, Dtwd2, H2bc24, H2bc23, H2ac24, H2ac23, Tmem35a, Crk, Cd160, Rab18, Ankrd12, Noazfp, Htt, Kpnb1, Slc25a28, Nrdc, Mymk, Csrp1, Arpp21, Txn2, Mthfd1, Fam110a, Slc22a8,
Rnf20, Rnf168, Etv6, Rtcb, Dpf2, Nus1, Itk, Tmem161a, Mars2, Gsto2, Lclat1, Psma6, Sf3a1, Ccdc157, Slc60a2b, Tnfaip3, Dnai4, Mier1, Fhip2b, Pradc1, Cct7, Bcl2l14, Rc3h2, Gfus, Tcte3,
Zbtb11, Rab19, Zbtb7b, Zfp384, Samtor, Ppcdc, Plpp6, Spata6l, Yme1l1, Mastl, Asf1a, Acin1, 1700123O20Rik, Mrpl39, Mmachc, Ccdc163, Prkag2, Supt6, Sdf2, Znrf2, Qtman, Dhrs11, Rnf185, Smad4, Zar1l
